Organism: Danio rerio
Source: Alliance of Genome Resources disease annotations
Evidence codes: IEA electronic annotation

Associated genes (2):
- sec61a1b (SEC61 translocon subunit alpha 1b): implicated via orthology, IEA based on SEC61A1 (Hsa)
- sec61a1a (SEC61 translocon subunit alpha 1a): implicated via orthology, IEA based on SEC61A1 (Hsa)

Disease: autosomal dominant tubulointerstitial kidney disease 5
An autosomal dominant tubulointerstitial kidney disease characterized by the onset of progressive chronic renal disease in the first decades of life that has material basis in heterozygous mutation in the SEC61A1 gene on chromosome 3q21.
Identifier: DOID:0061120
Synonyms: ADTKD5; familial juvenile hyperuricemic nephropathy 4; HNFJ4; HYPERURICEMIC NEPHROPATHY, FAMILIAL JUVENILE TYPE 4
Parent terms: is a autosomal dominant tubulointerstitial kidney disease
